Organism: Homo sapiens
Source: ChEA3 tissue library, prostate
Content: genes co-expressed with the factor in samples of this tissue

Co-expressed genes (300):
ZNF674, ZNF788P, ZNF570, ZNF829, ZNF568, TRMT9B, TCF23, ZNF554, ZNF567, FOXL2NB, OR7D2, CFAP92, ZNF665, ANKS4B, PCDHB1, IKZF3, RAD51D, BCAS4, ABRAXAS1, ZNF791, ZNF566, AMD1P4, KIF6, SAG, ZNF169,
ZNF382, TRIM72, TRMT10B, CACNA1A, ZBTB8A, MRPS17P1, MOBP, CRYBB2P1, TMEM266, CACNG8, PDE4C, ZNF556, NKAP, SLC2A11, SLC7A14, ZNF766, RNFT2, KIR3DX1, ZNF557, ZNF546, WDR31, BNIP3P28, SLC26A8, ZNF713, ZNF200,
C2orf81, CTD-2026D20.3, CTCFL, PLA2G4C, SLC28A2, ZNF850, USHBP1, ZNF268, ZNF234, LRTOMT, ZFP14, RP11-551L14.4, RP5-1000K24.2, HYKK, NIBAN3, ACBD7, DNAAF1, HERC2P8, FAM227A, ZNF101, RP11-44D5.1, HERC2P5, PRR19, GPR155, LRRC57,
SGK3, ZNF793, PDZD7, ZNF70, PGBD4, TLCD2, ZKSCAN3, ZBTB8B, ZNF667, AP4S1, CA5A, ABCC9, P2RX5-TAX1BP3, SLC60A2, NEK5, C5AR2, MTO1, AICDA, PAAF1, MTND2P12, ABHD1, MYO15A, ACSBG1, ZNF611, DLEU1,
SPATA17, CTD-2521M24.4, ZNF826P, SYNPO2L, DMAC2L, AC016712.1, NQO2, IGSF6, ADAM29, CYB5R5, ZNF383, MEFV, PTGES3L, SYT15, YWHAQP5, ZNF44, ZNF347, LAIR1, ZNF284, SVOP, TMEM116, FAM221A, ZNF527, ATCAY, TIPE3,
CSF2RA, AC156455.2, RP11-15G8.1, ACKR2, SLC36A2, LRMDA, ZNF85, RNF125, MAP4K1, GPR82, ZSCAN5A, IZUMO2, RP11-286N22.8, NMNAT1, RRP8, KLHL6, CCR4, ORAI2, RP11-307A17.2, CFAP97D1, GEMIN6, ZNF396, NR5A2, HRH4, SFXN2,
LYPD5, BEND2, ZNF785, FAAP24, IL12RB1, TMEM192, SPRYD4, NPFFR1, UPB1, COL28A1, ZNF506, ZNF385C, GAB3, TSLIG3C, C5AR1, ZNF660, ZNF19, ZNF273, ACTR3C, FAM47E, RP11-455G16.1, DRC8, SMYD4, LINC02210, PPIL6,
PDE6A, LIN52, DDX50P1, AC005281.1, RPS6KA5, RP11-1016B18.1, AGBL4, ZNF675, ZNF891, ZNF8, TYW5, MTCO1P25, EFCAB11, DDX25, SPMIP5, E2F3P2, GABPB2, ZNF37A, TSPAN10, ATG10, BCL2L14, MORN3, CCL22, ABHD18, PCBD2,
SLC25A16, PTGIR, NSRP1, SLC27A5, HINFP, GOLGA6L7, ZNF519, ZNF573, RPP14, RP11-2I17.1, NOS2P3, TAF8, IZUMO1, KCNG4, ARID4B, SEPTIN7P2, RILPL1, LIN28A, NRDE2, KCTD19, C6orf163, DNAJC18, DCDC1, GPR137C, FCAR,
GPLD1, TEX9, WHAMMP3, ZNF470, SLC25A45, ZNF283, ZC3H6, DUSP28, CCDC198, ANKLE1, ZC3H12D, RP11-111M22.2, CENATAC, PRXL2C, SLC14A2, TRAPPC2, DHODH, KANK3, ZDHHC15, CCDC30, ZNF774, ZNF835, SREK1, RNASEH2B, CCNB3P1,
SCAI, TMEM191C, ICA1L, CORIN, NLRC3, SCRG1, ZNF333, FRRS1L, SCAND2P, PHACTR1, KIN, SLC24A4, DNAAF4, FLT3LG, ZNF426, CTD-2245F17.3, XKR4, RP11-586D19.1, SLC35E3, LRRC74B, DNAJC5B, RPS6KL1, CD84, IYD, ZBTB25,
CHST6, HIF3A, RP11-849H4.2, STAG3L2, GPALPP1, KATNAL2, SPIRE2, ASPA, OLA1P3, RPL32P3, NCBP3, AC073065.3, MAGI2, SLFN12L, CEP43, AC008132.13, LMNTD1, ZNF329, ZNF321P, LRRD1, CD226, ADGRD2, TRIM73, ZNF599, ZNF114

Transcription factor: ZFP82 (ZFP82 zinc finger protein)
